PMC4359534 F8
Homo sapiens, Enrichr library PFOCR Pathways 2023

Study: PMC4359534
Set type: genes read from a pathway figure of a published paper
Resource: https://pfocr.wikipathways.org/

Genes (9):
- ACTC1 (actin alpha cardiac muscle 1)
- ADRB1 (adrenoceptor beta 1)
- AOAH (acyloxyacyl hydrolase)
- NTS (neurotensin)
- SMAD3 (SMAD family member 3)
- UCP3 (uncoupling protein 3)
- NEB (nebulin)
- LMX1A (LIM homeobox transcription factor 1 alpha)
- NEDD9 (neural precursor cell expressed, developmentally down-regulated 9)
